meprednisone
Homo sapiens, DSigDB

Evidence: PubChem bioassay activity

Targets (2):
- AR (androgen receptor): Ratio Potency (uM) 0.00495824 uM; Potency 0.0054 uM; Potency 14.9601 uM
- NR3C1 (nuclear receptor subfamily 3 group C member 1): Potency 2.1314 uM
